# lipoatrophic diabetes mellitus

Organism: Homo sapiens
Source: Rat Genome Database disease ontology annotations
Evidence codes: IAGP association of genotype and phenotype; ISO sequence orthology

A type 2 diabetes mellitus that is characterized by severe insulin resistance and lipodystrophy.

Genes annotated directly (3):
- CCR2 (C-C motif chemokine receptor 2): ISO PMID:19277603
- INSR (insulin receptor): ISO PMID:14722613
- LMNA (lamin A/C): IAGP from ClinVar PMID:12015247; IAGP PMID:12196663; IAGP from ClinVar PMID:16636128; 1 more

Identifier: DOID:11712
Synonyms: FAMILIAL PARTIAL LIPODYSTROPHY 2; lipoatrophic diabetes
Parent terms: is a lipodystrophy; is a type 2 diabetes mellitus
